# positive regulation of transforming growth factor beta1 production

Organism: Mus musculus
Source: Gene Ontology annotations
Aspect: biological process
Evidence codes: IDA direct assay; IEA electronic annotation; IMP mutant phenotype; ISO sequence orthology

Any process that activates or increases the frequency, rate, or extent of production of transforming growth factor-beta1.

Genes annotated directly (6):
- Atp6ap2 (ATPase, H+ transporting, lysosomal accessory protein 2): involved in, IEA; ISO
- Lum (lumican): involved in, IMP PMID:21931815
- Lrrc32 (leucine rich repeat containing 32): involved in, ISO
- Serpinb7 (serine (or cysteine) peptidase inhibitor, clade B, member 7): involved in, ISO; IEA
- Foxp3 (forkhead box P3): acts upstream of or within, IDA (positively regulates transforming growth factor beta1 production) PMID:17028180
- Cx3cl1 (C-X3-C motif chemokine ligand 1): acts upstream of or within, IMP PMID:18097059

Identifier: GO:0032914
Synonyms: positive regulation of TGF-B1 production; positive regulation of TGFB1 production; up regulation of transforming growth factor-beta1 production; up-regulation of transforming growth factor-beta1 production; upregulation of transforming growth factor-beta1 production
Parent terms: is a regulation of transforming growth factor beta1 production; is a positive regulation of transforming growth factor beta production
Regulates: positively regulates transforming growth factor beta1 production
